Compound: estriol succinate
Species: Homo sapiens
Database: DrugCentral

Targets (7):
- ESR1 (estrogen receptor 1): pKi 9.32; nuclear hormone receptor
- ESR2 (estrogen receptor 2): pEC50 9.9; nuclear hormone receptor
- NR3C1 (nuclear receptor subfamily 3 group C member 1): pKi 4.75; nuclear hormone receptor
- OR51E2 (olfactory receptor family 51 subfamily E member 2): pEC50 4.28; gpcr
- SERPINA6 (serpin family A member 6): pKi 5; secreted
- SHBG (sex hormone binding globulin): pKd 6.63; secreted
- SLC6A4 (solute carrier family 6 member 4): pKi 5.26; transporter
